microRNA set: CCCCUUU
Species: Mus musculus
Database: miEAA, miRBase Seed family mature

microRNAs (1):
mmu-miR-6925-3p
